PEG3 (paternally expressed 3)
Homo sapiens, ChEA3 tissue library, urinary

Content: genes co-expressed with the factor in samples of this tissue

Co-expressed genes (300):
ADGRL3, FAT4, CNTN5, MEIS1, ROBO2, PCDH18, HMCN1, ITGA9, ST6GAL2, COL21A1, CDH11, FBN2, GFRA2, ZNF704, AGTR2, NREP, TIA1, TCF12, ZNF354C, OGN, MEST, CCN4, NAALAD2, ALDH1A2, NOTCH2,
OLFML1, MMP16, RNF144A, DCHS1, PLAGL1, SEMA3D, GPC3, NCAM1, TENM4, OLFML3, PHOX2B, KLF12, TRIL, ZIM2, ELN, SETBP1, FLRT2, FZD1, TBX22, HEPH, LRRC4C, EDNRA, ADGRL2, CD248, CBLN4,
FBXL7, ATRNL1, DPP6, GPC6, RBFOX2, DCHS2, POSTN, KCTD10P1, RCBTB2, DACT1, IL17RD, CNTN4, PCDHGA2, PDS5B, FREM1, IL1RAPL1, FSTL1, ZNF300, LRRC17, GLI1, CNTN1, ZNF135, SULT1E1, AFF3, ADGRA2,
ZNF84, CDON, SMAD9, LRFN5, DACH1, SCN7A, MAGEL2, RFX3, LDB2, CXCL12, CASD1, ITM2A, RECK, NR2F2, PRDM11, SHISA3, MYH10, DSEL, COL3A1, GPX7, PTPRD, PCM1, PTPRG, NEO1, DNMT3A,
ZNF618, ANGPT1, CSRNP3, UNC5C, PKDCC, APLNR, MOXD1, CLIP3, CPED1, KANK4, ADAMTS10, ADD3, PDGFRA, DPP10, IL11RA, RTL5, PCDHB15, SESN3, ZNF532, COL6A6, THSD7A, ASPN, MEIS2, NTRK2, PNMA3,
NYNRIN, DCC, COL1A1, PCDH17, FERMT2, ZNF423, DENND5B, COL1A2, ADAMTS15, ADAMTS16, CACHD1, ISLR, WT1, CAPN6, KCNT2, C1QTNF3, SCUBE3, MAGEE2, NR2F1, ZNF334, ZNF300P1, BTNL2, LIFR, TP53BP1, NFATC4,
TCF21, PCOLCE, GAS7, COL5A2, HIF3A, FRAS1, TRIB2, PCDHGC3, SEPTIN5, ZDHHC17, BOC, N4BP2, NRK, SENP7, TRO, ARHGEF40, SMAD4, SEPTIN11, ZNF521, GLG1, RIMBP2, DAAM2, FMNL2, PDE3A, FNDC5,
ITGA8, FMOD, EPM2AIP1, KAT6B, RASSF9, PYGO1, RARB, DKK2, PRDX3P3, FZD4, PDE5A, TMEM100, TSPYL4, CTDSP2, KIDINS220, ATP8A2, ST6GALNAC3, COL9A3, CTNNA3, SMO, PDGFRB, FAT3, ARMCX1, TCF4, MAGED2,
GUCY1A1, DACH2, GRIN3A, EBF1, DLG2, BACE1, RP11-183E9.2, GPCPD1, PLXNA4, SORCS3, DOC2B, GDNF, DOK6, SGCD, COL5A1, NPAS3, PRSS35, UBTD2, NDN, CYP1B1, CRISPLD1, EDN3, WSB1, CCDC8, METTL24,
RP11-86K22.1, TTC28, PCDHB18P, PIP4K2B, RSPO3, HIC1, EPHA4, KMT5B, POLR2M, COL9A1, ADGRG2, PLEKHG2, COL14A1, EPB41L2, ERBB4, TNKS, DDR2, WDR19, ZSCAN26, GPRASP1, ZNF418, PTK7, FOXC2, PI15, VCAN,
SPHKAP, HOXD10, ROR1, RPL21P109, CDH20, LAMA2, C1orf198, ZNF248, ARHGAP20, PTPRO, TTYH2, ZNF627, SMOC2, GNG2, LRRC4B, ZNF454, TEAD2, PCDHB12, ADAMTS2, SMARCD3, UTRN, STON1, C1QTNF7, CACNA1G, NEXMIF,
RXFP2, CBLN2, WARS2P1, KIF26B, RYBP, PCMTD2, TMTC2, ARMH4, ITM2C, NRXN1, PNMA8B, C14orf132, DLG4, MAP3K1, RABGAP1, GAB1, SPIN1, NID1, NTRK3, KBTBD2, SALL1, AC009336.19, USP17L20, ARB2A, CDK19
